Melanosis
Homo sapiens, Rat Genome Database disease ontology annotations

Disorders of increased melanin pigmentation that develop without preceding inflammatory disease.

Identifier: DOID:9001583
Synonyms: Chloasma; Freckle; Freckles; Melanism; Melasma
Parent terms: is a Hyperpigmentation
Child terms with annotated genes: acanthosis nigricans (28); Lentigo (9); Neurocutaneous Melanosis (1)
Evidence codes: EXP inferred from experiment

Genes annotated directly (1):
- ALDH2 (aldehyde dehydrogenase 2 family member): EXP from CTD PMID:30721697

Further genes annotated to more specific terms (38):
- DEFA5 (defensin alpha 5)
- TRIO (trio Rho guanine nucleotide exchange factor)
- MAP2K2 (mitogen-activated protein kinase kinase 2)
- TBC1D4 (TBC1 domain family member 4)
- PRMT7 (protein arginine methyltransferase 7)
- NRAS (NRAS proto-oncogene, GTPase)
- ITPR1 (inositol 1,4,5-trisphosphate receptor type 1)
- HNF4A (hepatocyte nuclear factor 4 alpha)
- AHR (aryl hydrocarbon receptor)
- ARID1B (AT-rich interaction domain 1B)
- GATA4 (GATA binding protein 4)
- WRN (WRN RecQ like helicase)
- PTEN (phosphatase and tensin homolog)
- LMNA (lamin A/C)
- HGF (hepatocyte growth factor)
- BRAF (B-Raf proto-oncogene, serine/threonine kinase)
- FGFR3 (fibroblast growth factor receptor 3)
- SLC29A3 (solute carrier family 29 member 3)
- EPHA2 (EPH receptor A2)
- FAT4 (FAT atypical cadherin 4)
- DSCAM (DS cell adhesion molecule)
- AMBN (ameloblastin)
- DDX3X (DEAD-box helicase 3 X-linked)
- WDR19 (WD repeat domain 19)
- ALMS1 (ALMS1 centrosome and basal body associated protein)
- INSR (insulin receptor)
- CAV1 (caveolin 1)
- PTPN11 (protein tyrosine phosphatase non-receptor type 11)
- DEAF1 (DEAF1 transcription factor)
- GNB1 (G protein subunit beta 1)
- MKKS (MKKS centrosomal shuttling protein)
- GNAS (GNAS complex locus)
- TRIP12 (thyroid hormone receptor interactor 12)
- RAF1 (Raf-1 proto-oncogene, serine/threonine kinase)
- SLC2A3 (solute carrier family 2 member 3)
- STK11 (serine/threonine kinase 11)
- FGFR2 (fibroblast growth factor receptor 2)
- PDX1 (pancreatic and duodenal homeobox 1)
